Organism: Homo sapiens
Source: Enrichr library Rare Diseases GeneRIF ARCHS4 Predictions
Set type: genes associated with a disease
Resource: https://www.ncbi.nlm.nih.gov/gene/about-generif

Genes (200):
ABTB1, ACSL1, ADA2, ADAM8, ADGRE2, ADGRE5, ADORA2A, ALOX5, AMPD3, AOAH, AP5B1, APOBR, AQP9, ARAP1, ARHGAP27, ARHGAP30, ARRB2, BCL3, BCL6, C3AR1, C5AR1, CASP4, CASP5, CCR1, CCR5,
CCRL2, CD300LB, CD4, CD53, CD68, CDC42SE1, CEACAM3, CEBPB, CFP, CHST15, CLEC4E, CLEC7A, CSF2RB, CTSS, CTSZ, CYBA, CYBB, CYTH1, CYTH4, DDX60L, DHX58, DYSF, EFHD2, EHBP1L1, EHD1,
ELF4, ELL, EMILIN2, EVI2B, FCER1G, FCGR2C, FCGRT, FERMT3, FGR, FMNL1, FPR1, FPR2, GBP2, GMIP, GNAI2, GPR84, GPSM3, GRN, HCK, HCLS1, HELZ2, HK3, HLA-A, HLA-B, HLA-E,
ICAM1, IFI30, IFNGR2, IL10RA, IL17RA, IL6R, IRF1, ITGAM, ITGAX, ITM2B, LAPTM5, LCP1, LCP2, LGALS9, LILRA6, LILRB1, LILRB2, LILRB3, LILRB4, LITAF, LRP10, LRRC25, LSP1, LYN, MAN2B1,
MAP2K3, MAPKAPK2, MGAT1, MOB3C, MPEG1, MVP, MX2, MYD88, MYO1F, MYO9B, NADK, NBEAL2, NCF1, NCF1B, NCF1C, NCF2, NCF4, NCKAP1L, NFAM1, NFKB2, NINJ1, NOD2, NPL, OGFR, OSCAR,
P2RY13, PARP10, PARP12, PARP14, PFKFB3, PIK3AP1, PIK3R5, PILRA, PLBD1, PLCB2, PLEKHO1, PLEKHO2, PPM1M, PPP1R18, PRKCD, PSAP, PTAFR, PTPRE, PTPRJ, RASSF5, RELB, RHOG, RIN3, RNF149, RNF19B,
RPS6KA1, SBNO2, SECTM1, SIGLEC1, SIGLEC14, SIGLEC5, SIGLEC9, SIRPA, SIRPB1, SIRPB2, SLC11A1, SLC15A3, SLC43A2, SMAP2, SPI1, SQOR, STAT6, STK40, STX11, STXBP2, TAP1, TBXAS1, TCIRG1, TEP1, TGFB1,
THEMIS2, TLN1, TLR2, TLR4, TLR8, TMBIM1, TMEM127, TNFAIP2, TNFRSF14, TNFRSF1A, TNFRSF1B, TNIP1, TOM1, TRAF1, TREM1, TRIM25, TYMP, TYROBP, UNC93B1, VASP, VAV1, VSIR, WAS, WIPF1, ZC3H12A

Set: Primary amebic meningoencephalitis
